Bombyx mori densovirus: curated Gene Ontology annotations
Source: UniProt-GOA
Evidence codes: ISS sequence or structural similarity

ATP hydrolysis activity (molecular function, GO:0016887)
- P05842 (Initiator protein NS1): enables, ISS

host cell nucleus (cellular component, GO:0042025)
- P05842: located in, ISS
